STAT5A (signal transducer and activator of transcription 5A)
Homo sapiens, ChEA3 tissue library, brain

Content: genes co-expressed with the factor in samples of this tissue

Co-expressed genes (300):
DORIP1, GNPDA2, MTND1P32, C2orf92, OR52N3P, EOMES, PTPN6, AC013268.3, RP11-19G24.2, ELK4, PNPLA5, CYSRT1, TAX1BP1, RP11-528A10.2, ELAPOR2, CTC-463N11.1, EVI2A, LBX2, NKTR, HERC5, NUPR2, ZMYND15, AL138479.3, NPFF, RBM44,
DDX18P1, TTBK2, CSF3R, ENPP7P12, CCDC150, CYCSP55, TAF12, ZNF277, TRIM66, NCAPH2, CTD-2266L18.1, INSM2, ANXA13, PRDX3P1, UBE2Q2P1, OR7E126P, FAM107B, TPCN1, TCEA2, MYO3A, WDR81, IL17RC, TMEM131, RP11-462B18.1, EEF1A1P27,
AC159540.14, DNTTIP2, TNNI1, SMAD9, SMAP1, ANKUB1, CPLX4, DTD2, TTC31, BSND, LAMP3, CALB2, NLRC5, AKNAD1, PHLDA1, PFKFB3, FUT2BP, AC145141.1, PMCHL2, HLA-E, RSL24D1, TAP1, NLRP11, VSIR, C3orf86P,
TRAPPC14, GLB1L3, SLC27A1, MCOLN3, EPN3, CTSZ, TNFRSF4, DISP3, VPS52, SPI1, HSD11B1, ZNF723, SCART1, VWF, ZFAND6, HCLS1, UGT8, CSF1R, GPR137C, TUBGCP5, PADI2, ITGA2B, TMBIM1, RMDN1, USP25,
PARVG, DEFA6, CHRNA2, SAMD4A, CD74, SMIM22, RPS12P27, ARHGAP23, AL513122.1, WWP2, SELENOP, ANKEF1, PLA2G10, URAHP, ANKRD20A11P, PHLDB1, WDFY4, LHX2, MLF2, FMO1, TAF1C, RHOB, LAPTM5, ACTR1B, TCF20,
SRPK3, TSC22D4, TNS1, GIMAP6, RP11-409K15.1, C2orf15, SULT2A1, GALNT15, CELF2, CPQ, SOX10, ZNF493, TBC1D17, NDRG1, KLF8, SUN2, PDK3, SPP2, TMEM178A, WBP2, ACSL5, MAPK8IP1, PNPLA6, PIK3R5, CSRP1,
FCRL5, TNS2, SGK1, RPL3L, GSN, NIPAL3, CBFA2T2, CRYAB, CLPTM1, TFR2, CDC42EP1, RETREG2, CDK9, NFIX, SKP2, CTSF, PATE2, CD81, OR1J1, DHX58, TRIM47, LDHC, AGT, TBC1D9B, ARHGEF1,
ENG, OR51I1, CCL19, BACE1, OGDH, TOM1L2, H2BC18, FSTL4, ITPKB, ADAM15, DEFA5, SEPTIN4, EML3, BCL6, PSAP, TYROBP, PLXNB1, APBB1IP, MTSS2, CD14, LAT, SHISA4, CYP4F29P, ADORA1, ATN1,
NCF4, VSIG8, ZNF548, EZH1, SLC5A1, CDK18, CTSD, MINK1, GRINA, PLXNB3, SASH3, C1QB, IGKV1D-39, MYRF, PSD2, GRAP2, ABCA2, ESAM, ARHGAP4, KIF1C, ITM2C, FURIN, NDRG2, RENBP, CERS4,
PRR16, ARRDC2, TAB3, ARHGEF2, KLF9, C1QC, ITGAM, RPS6KA4, SELPLG, CARD6, PLEKHB1, MUC21, SSH3, GTF3C5, SLCO2B1, CEACAMP8, FKBP8, ZCCHC24, CLU, ABLIM3, GJC2, TNXB, PRX, FGF1, MAP4,
GATM, ZBTB47, MAN2A2, PKN1, POLI, SIRT2, ADORA3, BIN1, PPP2R5B, SECISBP2, PLXND1, TNFSF12, NECTIN4, DPP7, ARAP1, USP20, THRA, VAT1, MAOB, CASP12, CLIP2, TSC22D3, SMOX, ZFP36, SFXN3,
APOE, LGI3, ARHGDIB, ASPA, S100B, ABI3, ITM2B, HID1, AQP1, SMG5, CR1L, MYH14, HLA-B, TFG, TUBGCP6, GRK2, SUN1, FASTKD1, GFAP, HDAC5, DNAJB2, GTPBP1, LCP1, TRAF1, ACADVL
